# dolichyl-phosphate-mannose-protein mannosyltransferase complex

Organism: Drosophila melanogaster
Source: Gene Ontology annotations
Aspect: cellular component
Evidence codes: IDA direct assay

A complex that possesses dolichyl-phosphate-mannose-protein mannosyltransferase activity; usually includes members of the PMT1 and PMT2 protein subfamilies.

Genes annotated directly (2):
- rt (rotated abdomen): part of, IDA PMID:15271988; IDA PMID:19969597
- tw (twisted): part of, IDA PMID:15271988; IDA PMID:19969597

Identifier: GO:0031502
Synonyms: protein O-mannosyltransferase complex
Parent terms: is a mannosyltransferase complex; is a membrane protein complex; is a endoplasmic reticulum protein-containing complex; part of endoplasmic reticulum membrane
